Abnormal Humoral Immune Response MP:0001800
Mus musculus, Enrichr library MGI Mammalian Phenotype Level 4 2024

Set type: genes associated with a phenotype
Resource: http://www.informatics.jax.org/

Genes (107):
Itgal, Btk, C4a, Dock2, Icosl, Ltbr, HLA-DQB1, Stk4, Sting1, Fcrla, Pde7a, Ctss, Prkdc, Ptprc, Ltb, Lta, Prdm11, Hephl1, Cebpb, Atp11c, THUMPD3-AS1, Rgs13, Hcls1, Tnfsf13b, Bcl10,
Fasl, Traf5, Ptpn6, Spns2, Rasgrp1, Dcn, Sppl2a, Ggta1, Bcl6, Mtor, CMAHP, Map4k1, Ikbkg, Nfkbia, Rasgrp3, Cd83, Acsl3, Cd59a, Arhgef6, Ebf1, Rel, C3, Fcer2a, Prkcb, Cr2,
Cd79a, Dock8, Sharpin, Ccr7, Uxs1, Dusp14, Cd22, Relb, Tnf, Ighm, Cd38, Ifng, Zap70, Cd19, Sh2d1a, Pparg, Sash3, Nfkb1, Arhgef1, Vav1, Mark2, Tacr1, Spib, Jchain, Igkc,
Pik3cd, Irf8, Rag2, Bcl3, Cyld, Diaph1, Pik3r1, Tnfrsf13c, Aoah, Cd37, Bst1, Fli1, Cd86, Xrcc5, Stat6, C5ar1, Aicda, Mir155, Dapp1, Cabin1, Cd40, Mlh1, Plcg2, Prap1, Foxn1,
Pax5, Il4, Btla, Zbtb7b, Mybl1, Rbpj, Gpx7
